Organism: Homo sapiens
Source: miEAA, NPInter mature

microRNAs (9):
- hsa-miR-3064-3p
- hsa-miR-6504-3p
- hsa-miR-6893-3p
- hsa-miR-339-5p
- hsa-miR-149-3p
- hsa-miR-1249-3p
- hsa-miR-370-3p
- hsa-miR-431-5p
- hsa-miR-219a-5p

microRNA set: CIDEB
